Organism: Homo sapiens
Source: Enrichr library Rummagene kinases
Set type: gene sets mined from supplementary tables of open-access papers
Resource: https://rummagene.com/

Genes (69):
NBEAL1, NOS3, CYBA, PTGS1, GSR, TRAK2, ZDHHC18, PSMB9, ICA1L, ALB, DHCR7, UCP2, CSDE1, ANGPTL7, CYGB, PSMB7, FOXM1, NOS1, NUDT16, NCF1C, AASS, ERCC5, STK25, DUOX1, ZDHHC4,
SOD2, SGK1, PXDN, XPA, RECQL5, NOXO1, STK4, FMO2, MSRA, NCF1B, RECQL4, ANGPTL1, NUDT3, NUDT1, ANGPTL2, PDLIM7, GTF2I, MSR1, OXR1, NCF2, NCF1, PRDX4, PPP1R10, PDLIM1, GPX3,
DUSP1, GPX2, TESMIN, PRNP, GLRX2, MPO, TXNIP, TTN, PINK1, DUSP19, PRDX6, FAM117B, SGK2, PRDX2, CTSB, APOE, IDH1, STRADB, SOD3

Set: PMC4767490-oncotarget-06-43048-s003.xls-ROS genes-Unnamed 1 ROS1
Study: PMC4767490
